GO term: protein localization to cell surface
Species: Xenopus laevis
Database: Gene Ontology annotations
Description: A process in which a protein is transported to, or maintained in, a location within the external part of the cell wall and/or plasma membrane.
Identifier: GO:0034394
Synonyms: protein localisation at cell surface; protein localization at cell surface
Parent terms: is a intracellular protein localization
Aspect: biological process
Evidence codes: ISS sequence or structural similarity

Genes annotated directly (2):
- unc50.L (unc-50 homolog L homeolog): acts upstream of or within, ISS
- unc50.S (unc-50 homolog S homeolog): acts upstream of or within, ISS
